GOBP_ENDOTHELIAL_CELL_FATE_SPECIFICATION
Mus musculus, MSigDB 2026.2.Mm, GO biological process

endothelial cell fate specification

Exact source: GO:0060847

Members (5):
Dll1, Sptbn4, Rbpj, Hoxa13, Flvcr2
